microRNA set: regulation of chemotaxis (GO:0050920)
Species: Mus musculus
Database: miEAA, GO Annotations indirect mature

microRNAs (20):
mmu-miR-124-3p, mmu-miR-149-5p, mmu-miR-150-5p, mmu-miR-15a-5p, mmu-miR-17-5p, mmu-miR-19b-3p, mmu-miR-219a-5p, mmu-miR-223-3p, mmu-miR-297a-5p, mmu-miR-30e-5p, mmu-miR-329-3p, mmu-miR-340-5p, mmu-miR-34b-5p, mmu-miR-362-3p, mmu-miR-362-5p, mmu-miR-466f-3p, mmu-miR-466i-3p, mmu-miR-541-5p, mmu-miR-654-3p, mmu-miR-9-5p
